EML2-AS1
Homo sapiens, Enrichr library lncHUB lncRNA Co-Expression

Set type: genes whose expression correlates most with the named gene across public RNA-seq samples
Resource: https://amp.pharm.mssm.edu/lnchub/

Genes (100):
SCAMP5, SRRM3, TMEM198, KCNAB2, MAPK8IP2, GPRIN1, EML6, PRKACA, FDXR, ZFYVE27, ASB6, GPR61, CYP21A2, MAP3K10, RELL2, TSPYL2, RUNDC3A, KLHDC8B, RAB33A, PLBD2, TRPV2, AMPD2, LSS, ATP2B3, STXBP1,
PPP6R1, RAB4B, ATP6V1B2, MCOLN1, TUBB4A, PCYOX1L, UBE2M, P2RX6, FDX1, UNC13A, SCARB1, SEMA6B, MVD, TAFA4, PDXP, REXO1, PPP2R5B, ANKDD1A, DOHH, CDK5, PDE2A, NR5A1, ZNF275, MAMSTR, EID2B,
PIN1, LIN7B, MPV17L2, BRSK1, KCTD17, CYP17A1, RAB3A, GRAMD1B, PEG3, SLC2A6, LONP1, JOSD2, SYP, STAR, DNAJC6, GOLGA7B, NACAD, EML2, SYNGR1, IFI27L2, RIMS3, STOML1, IFFO1, TMCC2, APLP1,
ACOT7, CORO7-PAM16, FLYWCH2, STK32C, PPFIA3, ASB4, ATP1A3, ENO2, NPTX2, DEF8, CCDC184, QPCT, CYP11A1, FAM222A, NTMT1, AP1M1, MADD, AP2A1, AJM1, WHRN, KCNK3, VPS33B, HCN2, NYAP1, SLC23A2
